GO term: post-mRNA release spliceosomal complex
Species: Drosophila melanogaster
Database: Gene Ontology annotations
Description: A spliceosomal complex that is formed following the release of the spliced product from the post-spliceosomal complex and contains the excised intron and three snRNPs, either U2 or U12, U5, and either U6 or U6atac.
Identifier: GO:0071014
Parent terms: is a spliceosomal complex
Child terms with annotated genes: U2-type post-mRNA release spliceosomal complex (2)
Aspect: cellular component
Evidence codes: IBA biological aspect of ancestor; IEA electronic annotation

Genes annotated directly (1):
- CG3436 (uncharacterized protein): part of, IEA

Genes annotated directly: part of, IBA (9):
- CG15084 (uncharacterized protein)
- CG5986 (uncharacterized protein)
- crn (crooked neck)
- CG7741 (uncharacterized protein)
- CG15525 (uncharacterized protein)
- CG9667 (uncharacterized protein)
- CG12343 (uncharacterized protein)
- CG9213 (uncharacterized protein)
- fand (fandango)

Further genes annotated to more specific terms (2):
- CG1965 (uncharacterized protein)
- sip1 (septin interacting protein 1)
